Organism: Mus musculus
Source: Gene Ontology annotations
Aspect: molecular function
Evidence codes: ISO sequence orthology

Genes annotated directly (1):
- Cyld (CYLD lysine 63 deubiquitinase): enables, ISO

GO term: Met1-linked polyubiquitin deubiquitinase activity
Catalysis of the hydrolysis of ubiquitin units from Met1-linked (or linear) polyubiquitin chains.
Identifier: GO:0061815
Synonyms: cysteine-type deubiquitinase activity, acting on linear ubiquitin; linear ubiquitin specific deubiquitinase activity; Met1 linkage specific DUB; ubiquitinyl hydrolase activity, acting on linear ubiquitin
Parent terms: is a cysteine-type deubiquitinase activity
